GO term: positive regulation of myeloid dendritic cell cytokine production
Species: Rattus norvegicus
Database: Gene Ontology annotations
Description: Any process that activates or increases the frequency, rate, or extent of myeloid dendritic cell cytokine production.
Identifier: GO:0002735
Synonyms: up regulation of myeloid dendritic cell cytokine production; up-regulation of myeloid dendritic cell cytokine production; upregulation of myeloid dendritic cell cytokine production
Parent terms: is a positive regulation of dendritic cell cytokine production; is a regulation of myeloid dendritic cell cytokine production; is a positive regulation of myeloid leukocyte mediated immunity; is a positive regulation of myeloid leukocyte cytokine production involved in immune response
Regulates: positively regulates myeloid dendritic cell cytokine production
Aspect: biological process
Evidence codes: IEA electronic annotation; ISO sequence orthology; ISS sequence or structural similarity

Genes annotated directly (1):
- Mavs (mitochondrial antiviral signaling protein): involved in, ISS; ISO

Genes annotated directly: involved in, IEA; ISO (5):
Ddx1, Ddx21, Dhx36, Rig1, Ticam1

Shown not to apply (1):
- Camk4 (calcium/calmodulin-dependent protein kinase IV): involved in, ISO
